Organism: Homo sapiens
Source: Enrichr library UK Biobank GWAS v1
Set type: genes mapped to variants associated with a trait
Resource: https://www.ukbiobank.ac.uk/tag/gwas/

Genes (56):
ABRAXAS1 ACSL1 AKAP13 APTX ARID3A C5orf47 CASTOR3P CCNJ CTBP2 DDIT4L DDX17 EIF4EBP1 ETAA1 EXO1 FAF2 FANCA FANCI FSHB GK HELB INO80 KLF10 KRR1 LRRC41 MAP2K2
MBTPS2 MCM8 MGMT MSH6 MSL2 NRBP1 OCIAD1 PGAP3 PIWIL1 PNP POLG2 PRIM1 PRRC2A RHBDL2 RPAIN RSL1D1 SLCO4A1 STMN3 SYCP2L TDRD3 TENT4A TLK1 TMEM150B TP53TG3C TP53TG3D
TTC28 UIMC1 VAT1 ZFPM1 ZNF275 ZNF728

Gene set: Age at menopause 3581 raw
